Organism: Homo sapiens
Source: Harmonizome dataset HMDB Metabolites of Enzymes
Set type: metabolite
Association: protein-metabolite associations by manual literature curation
Measurement: association by literature curation

Genes (9):
ACAA1 ACADM ECHS1 EHHADH HADHA HADHB IVD MCCC1 MCCC2

Set: 3-Methylcrotonyl-CoA
Link: http://www.hmdb.ca/metabolites/HMDB01493
